Organism: Rattus norvegicus
Source: Gene Ontology annotations
Aspect: molecular function
Evidence codes: IDA direct assay

Genes annotated directly (1):
- Por (cytochrome p450 oxidoreductase): enables, IDA PMID:15823091

GO term: iron-cytochrome-c reductase activity
Catalysis of the reaction: Fe3+ + Fe(II)-[cytochrome c] = Fe2+ + Fe(III)-[cytochrome c].
Identifier: GO:0047726
Parent terms: is a oxidoreductase activity, acting on metal ions
